microRNA set: regulation of fibroblast proliferation (GO:0048145)
Species: Mus musculus
Database: miEAA, GO Annotations indirect mature

microRNAs (18):
- mmu-miR-10a-3p
- mmu-miR-1195
- mmu-miR-1199-5p
- mmu-miR-129-1-3p
- mmu-miR-129-2-3p
- mmu-miR-134-5p
- mmu-miR-136-5p
- mmu-miR-181a-5p
- mmu-miR-27a-5p
- mmu-miR-3064-5p
- mmu-miR-3085-3p
- mmu-miR-3087-3p
- mmu-miR-3089-5p
- mmu-miR-340-5p
- mmu-miR-380-3p
- mmu-miR-7a-5p
- mmu-miR-7b-5p
- mmu-miR-9-5p
